Organism: Homo sapiens
Source: CellMarker 2.0
Tissue: Peripheral blood
Condition: normal

Marker genes (1):
- NFATC1 (nuclear factor of activated T cells 1): experiment (PMID 31865194)

Cell type: Multipotent Stem(CiMS) cell, Peripheral blood
Papers: NFATc1+CD31+CD45- circulating multipotent stem cells derived from human endocardium and their therapeutic potential. Biomaterials 2019 (PMID 31865194)
